Organism: Homo sapiens
Source: Blood transcription modules (Li and others, 2014)

Genes (14):
- TYROBP (transmembrane immune signaling adaptor TYROBP)
- HSPA6 (heat shock protein family A (Hsp70) member 6)
- NPL (N-acetylneuraminate pyruvate lyase)
- ARAP3 (ArfGAP with RhoGAP domain, ankyrin repeat and PH domain 3)
- IMPA2 (inositol monophosphatase 2)
- FRAT2 (FRAT regulator of Wnt signaling pathway 2)
- MBOAT7 (membrane bound acylglycerophosphatidylinositol O-acyltransferase MBOAT7)
- ARHGEF40 (Rho guanine nucleotide exchange factor 40)
- CFD (complement factor D)
- TSPAN2 (tetraspanin 2)
- DENND3 (DENN domain containing 3)
- BTNL8 (butyrophilin like 8)
- BEST1 (bestrophin 1)
- SLC40A1 (solute carrier family 40 member 1)

Module: enriched in neutrophils (II) (M163)
